Factor: TFDP1 (transcription factor Dp-1)
Organism: Homo sapiens
Source: ChIP-Atlas target genes
Method: ChIP-seq peaks within 1 kb of the transcription start site, averaged over public experiments; at most 1,000 genes are listed

Genes ranked by mean peak score (1000):
SPC25, VPS29, RAD9B, FANCD2, NUF2, TRMT2A, RANBP1, RAD54L, TK1, BLM, LOC112694756, ATL3, MCM3, DHX40, UBE2T, RANBP3, CDKN2D, CENPS-CORT, CENPS, NOLC1, EXO1, CC2D1A, BRME1, METTL2B, RNF130,
KIF15, KIAA1143, ZFPL1, CDCA5, NCAPG, CEP152, E2F3, AK2, MSH5, AIP, BUB1B, XRCC2, HMGB2, FAM111A, AURKB, RRM2, RFC4, SRSF1, RFC1, SPOP, AATF, ATAD2, NDC80, METTL4, KIF18B,
TUBA1B, SPC24, MXD3, PCNA, KIF2C, YPEL1, SNRPB, H2AZ2, ACAD9, SYNGR4, HMGN2, KIF20A, BRD8, PCLAF, CSTF3, RBL1, PRKDC, MCM4, MDC1, ARFGAP3, KIF23, RRM1, WEE1, TBC1D15, TICRR,
SLBP, RPS13, MTFR2, ZCWPW1, MEPCE, SGO1, SKA1, TTC33, RAB8A, SNX5, MGME1, TRIM59, H4C15, H4C14, INTS7, DTL, FAM76B, CEP57, FAAP24, CEP89, CEP295, BRCA1, CDK1, HLTF, ITGB3BP,
EFCAB7, RDM1, PBK, DCLRE1C, MZT2A, METTL2A, MAD2L1, CHEK1, POLD3, CLSPN, SMPD4, MZT2B, SLC3A2, UBAP2, RPA2, PCNT, C21orf58, ZBED11, CNTRL, C5, ZNF473, VRK3, PNPLA8, MAMSTR, PDS5A,
SRSF2, MFSD11, TBC1D31, CDC6, GINS3, FANCL, IQGAP3, H2AX, SYCE2, ZNFX1, RBSN, TPRA1, MCM2, RCCD1, PMVK, GORASP2, ZWINT, CENPA, RPS20, PTRHD1, CENPO, NEMP1, OIP5, NUSAP1, REXO5,
ERI2, RFC2, USP37, CNOT9, GBA1, HNRNPUL1, CDC25A, VRK1, TCP1, TASOR, MRPL18, TCF19, GMNN, CCHCR1, GTSE1, RMI2, ASF1B, TIPIN, DHDDS, FOXN2, NUDT2, KIF24, AHCTF1, MYO9B, HAUS8,
TEX14, SEH1L, RAD51C, CASP8AP2, CDC25C, CENPN, SPAG5, RNPS1, BIRC5, DIAPH3, EIF3B, EZH2, CDC23, PHF20, KIFC1, DGCR8, SLF1, KIAA0825, TPM3, CCNG2, SGTA, IPO11, ANAPC11, ALYREF, SRSF10,
CKLF-CMTM1, CKLF, HNRNPA1, CBX5, PPWD1, CENPK, PLK4, PRC1, ZNF687, MND1, TMEM258, FEN1, TMPO, MCM7, AP4M1, MATCAP2, LEMD3, UBE2Q1, ANLN, SLX1B, SLX1A, BOLA2B, BOLA2, H2BC13, H2AC13,
TAOK2, TRIM37, CEP55, BOLA2-SMG1P6, CCNA2, DEPDC1B, MSH6, MZT1, BORA, CDC7, CDK5RAP3, FLAD1, NEK2, PLK1, CTCF, SAC3D1, ZNF367, METTL15, KIF18A, TINF2, NUP214, PHF1, NUP62, IL4I1, ATF5,
KIF2A, RACGAP1, ALG8, THEM6, TFDP1, LIN9, CALU, FMNL3, DSCC1, H2BC17, DNAJC11, RIF1, MCM6, RAD51, EZH1, SNRPA, ACTMAP, HCN3, FIGNL1, TMED1, HDAC2, PAXBP1, SHC1, CKS1B, ZNF644,
RPL31, MCM10, CDCA4, C10orf88, SNIP1, TRIP13, BRD9, FCHSD2, POP7, RAD51AP1, FERRY3, KRR1, TRA2B, CENPW, UNK, SMC4, IFT80, TSLIG1, RBBP4, XKR9, LACTB2, UCHL5, RO60, CIAO2A, PIM1,
ATAD5, FOXRED2, LAGE3, STIL, GINS2, RFC5, RTTN, H2BC11, H2AC11, RCC1, MIS18A, CHAMP1, TTF2, STAG1, HASPIN, MEX3D, LUC7L2, CASP2, HMGB1, DCK, ANP32E, RECQL4, LRRC14, NUP107, TMEM116,
ERP29, RRP1B, RMDN3, HSF2BP, DERL3, CYCS, KNTC1, NFATC2IP, CDIN1, E2F8, DYNC2I2, PAQR4, PRIM1, ESCO2, INCENP, ZCCHC7, ZNF688, CDT1, TIMELESS, MRPL27, EME1, AGFG2, L3MBTL2, CSTF2T, STRADA,
CDCA7, DSN1, ASPM, H3C15, H3C14, ING5, ASH2L, CKAP2L, SGO2, POLD1, MFAP1, C5orf24, MAP3K7, TM9SF1, NEIL3, DDX11, DNAJC9, COX18, DNA2, RAD18, SUZ12, SKA3, MRPL57, CENPH, HDAC4,
IKZF3, MMUT, CENPQ, SF3A2, PLEKHJ1, CHAF1A, MKI67, CCDC150, C2orf69, RPS29, LRR1, ARHGEF39, RAD21, RECQL, GOLT1B, COX8A, PSMD7, PUM2, MOSPD2, FANCB, POLE4, WDR53, FBXO45, WDR62, THAP8,
CNPY3, POT1, TTI1, RPRD1B, MTRNR2L8, C19orf48P, NADK2, YME1L1, MELK, DIP2A, FAM110A, SNRNP25, POLR3K, DCLRE1B, AP4B1, FANCA, E2F6, MCM5, SMC2, NPM1, RNF121, LOC100133315, ZSWIM9, LIG1, H2BC12,
H2AC12, PSMC3IP, GPANK1, CSNK2B, CENPI, SLC25A40, DBF4, YEATS4, SMC3, NOL8, CENPP, UFD1, CDC45, NCAPH, LSM4, STK25, VPS26B, NCAPD3, TYMSOS, TYMS, TPD52L2, FUS, TMEM18, MPC1, MMS22L,
PRCP, DDIAS, SCAF4, AEN, METTL18, FIRRM, PIAS1, MSH2, AGBL3, TOPBP1, TF, KIF22, E2F1, SETD5, XRCC5, PARPBP, NUP37, MIS18BP1, HNRNPA3, CDK5RAP2, UTP11, NCAPH2, LMF2, ZNF451, NOC3L,
WDR36, NOP58, RARS2, ORC3, PGRMC2, H3C2, CENPF, HJURP, RNF227, CCDC83, GLO1, BRIP1, LTN1, ESPL1, UBE2S, ZFYVE27, TOP2A, FANCI, CENPM, COA3, CNTD1, S100A13, CHTOP, NUDT1, MRM2,
TOMM5, ARPP19, SCAPER, SMC1B, RIBC2, CEP120, FAM76A, DARS2, CENPL, CHAF1B, HMBS, NPAS4, H4C3, DUT, CCDC34, SRSF4, NUP133, FANCG, UMAD1, HIRIP3, SNRPC, ZGRF1, LARP7, WDHD1, SOCS4,
POGLUT3, TTC21B, NUDT15, RFWD3, BAZ1B, RFC3, EIF2S2, KNL1, MYBL2, BUB3, TTC9C, HNRNPUL2, FHOD1, RAB4A, PTBP1, KIF14, CLN6, PIK3R3, UBR4, ZNF280D, MPDU1, LOC100996842, POLR2M, ING2, SKP2,
LMBRD2, SFT2D2, MRPL17, PDIA4, FDXR, SEC14L1, RNASEH2A, NAGK, AIRIM, CDC16, TMEM126B, DLG2, HAUS4, PXMP2, POLE, GINS1, KATNA1, VPS35, CDCA8, LOC100421372, HSPA14, CDNF, DDX39B, CHCHD2, POLQ,
NAP1L4, PPIG, CNTLN, WDR76, MICU1, EMSY, USP4, ING3, RMI1, HNRNPK, RPS16, PPM1D, CFAP20, THAP7, PRRC2A, UCP2, MESP2, LRRC57, HAUS2, ZFYVE21, XRCC3, DEPDC1, ADSS2, USP14, CCM2,
RHNO1, FOXM1, KIAA1586, GGCT, HMGA1, POLA1, DEK, LIN52, ALDH6A1, FBXO48, APLF, SLC7A6OS, PRMT7, CDK4, DYNLT2B, TATDN2, IQCB1, EAF2, DHX15, NUMA1, LRTOMT, SFR1, KIF11, PDZD11, KIF4A,
ANKRD36C, MTG1, PSMC3, CHCHD3, H2BC14, H2AC14, YTHDF1, DZIP3, CIP2A, CCDC126, NCAPD2, MRPL51, KLF11, IKBIP, APAF1, CKAP5, POC1A, MLH1, EPM2AIP1, PNPO, SHCBP1, RTL10, GNB1L, MIS12, DERL2,
GNB4, ABCB6, SKA2, PRR11, PALB2, DCTN5, UBE2D3, N4BP2, KPNB1, NUP205, KEAP1, ARHGAP19, SASS6, COPS3, ZMAT1, ERLIN1, TUBGCP3, RMND1, DCPH1, EXOSC9, HNRNPF, CNOT1, IPO9, TRAIP, HNRNPH1,
IPO7, RIOK2, PROSER1, NHLRC3, KHSRP, ANKRD36, AKAP11, BUB1, CEP192, RAD52, RFX1, FRG1, RBM14-RBM4, RBM14, PARP2, CFDP1, STARD6, C18orf54, TTK, HSCB, CHEK2, LCMT2, MAPDA, SHQ1, UQCC2,
CDKN3, INIP, PSMG2, CEP76, ABCA3, TRMT6, MCM8, FMR1, PPIH, GINS4, CISD2, HNRNPDL, ENOPH1, SMC6, GEN1, ECT2, RNF168, PGAP2, FANCE, TPX2, PPIA, FBXO5, HNRNPA0, NMRAL1, HMOX2,
SECISBP2, EDC3, BCL7C, TONSL, MNS1, DMTF1, KHDRBS1, GPR19, TADA1, PA2G4, MCOLN1, CIT, OARD1, NFYA, NUP85, GMCL1, ESYT1, XRCC1, HNRNPAB, VDAC3, SLC7A5, TRIM33, IWS1, MAGOHB, SPEN,
GTPBP3, P4HB, PSMA1, ICMT, MCMBP, DNMT1, SNRPD1, AUNIP, DLGAP5, H4C12, GPR180, UNG, ZBED8, MEX3C, TIAL1, TOE1, MUTYH, UHRF1, PAGR1, ANO10, ABHD5, CREBZF, CDKN2C, FAM24B, LRRCC1,
SRGAP2C, RUMY2, SAYSD1, MTRNR2L2, ZFR, RUMY3, SRRT, SUCLG1, H4C4, PTP4A2, ARHGAP11A-SCG5, ARHGAP11A, ARID3B, ZNF184, ADNP, CTPS1, ZNF524, FIZ1, CD2BP2, TGOLN2, C1orf74, UBR7, GON7, ZNF684, ADAM15,
TMED5, SMIM13, CCDC18, USP32, RAD54B, SMC1A, RIBC1, PRIM2, H2AC16, E2F7, CEP131, HAT1, NUP153, FAM161A, ALDH16A1, NSUN5, UTS2R, CHERP, SRGAP2B, NFATC3, RUMY4, RAD23A, THOC2, DBP, CEP135,
ADAT1, SINHCAF, NUP155, PRKCSH, ODAD3, APOBEC3B, H2AC17, SMIM14, HAUS5, ATP5MC1, CCDC167, TEDC2, ZDHHC12, NUCKS1, NOP14, GRK4, NASP, TMEM268, H4C11, DONSON, ATAD3B, SIRT1, TFRC, TMEM138, CYB561A3,
SEC24A, EBNA1BP2, CFAP57, MAZ, FAM111B, CRKL, DPYSL2, LNPK, TCERG1, C9orf40, RPS11, ANKRD36B, CTDSPL2, POLE2, PODXL2, RTKN2, SAE1, THAP5, DNAJB9, MAP2K7, SLC16A1, PTGES3, NUP210, ING4, LMNB1,
FANCC, MYBL1, HAUS6, NSD2, LRRC10B, DDX50, ZNF292, MYC, ZNF341, KDM3A, CCAR1, OTULIN, TNKS, BRD2, VAPB, SRGAP2, RUMY1, ZNF785, FBXL20, WARS2, MTHFD1, LUC7L, POLA2, GGH, HLCS,
RAD51D, HADH, ATF2, B3GAT3, GALK2, TEDC1, SUV39H2, SCAF1, RHEB, ZNF219, CCNL1, AGGF1, PMS2, AIMP2, CCDC107, AGPS, BTG3, SERBP1, E2F2, SLC25A36, RABGEF1, POU2F1, EIF4EBP2, CEP78, ICE2,
BANP, CMSS1, LRP2BP, ANKRD37, ZAR1L, BRCA2, PRMT3, HSPA9, PPID, ZNRF2, CMPK2, TERF1, LRRC8A, KYAT1, LRBA, SLC37A4, TROAP, PPP4R3B, SIK2, DIABLO, PPP4R3A, SPRYD4, H2AZ1, PM20D2, MTRFR,
TXNDC16, ILF3, GPR137C, CCDC15, AZIN1, RNASEH1, TUBG1, RETREG3, CD320, MRE11, ANKRD49, INKA2, DDX20, CEP85, GPSM3, HELLS, PHACTR4, CEP350, NET1, C19orf25, SUGP2, ARMC6, ZNF628, FBXO4, COP1,
ENO1, PEX19, SIVA1, OPA1, TEX10, SPDL1, RAMAC, H2BC15, H2AC15, MTHFD2, PABIR3, PABIR2, TMEM245, ERGIC3, SUMO1, HPS5, GTF2H1, CCNB1, PRR19, PAFAH1B3, UBE3D, H4C9, CIPC, PURB, HSP90B1
